Pusa caspica: curated Gene Ontology annotations
Source: UniProt-GOA
Evidence codes: ISS sequence or structural similarity

cytoplasm (cellular component, GO:0005737)
- SRY (Sex-determining region Y protein): located in, ISS

mitochondrial inner membrane (cellular component, GO:0005743)
- MT-ND4L (NADH-ubiquinone oxidoreductase chain 4L): located in, ISS
- MT-CYB (Cytochrome b): located in, ISS

nuclear speck (cellular component, GO:0016607)
- SRY: located in, ISS

nucleus (cellular component, GO:0005634)
- SRY: located in, ISS

respiratory chain complex I (cellular component, GO:0045271)
- MT-ND4L: part of, ISS

NADH dehydrogenase (ubiquinone) activity (molecular function, GO:0008137)
- MT-ND4L: enables, ISS
